# Hepatitis, Animal

Organism: Homo sapiens
Source: DisGeNET, all sources
Class: Disease or Syndrome

Score 0.3 or more (4):
- LCN2 (lipocalin 2)
- TFF3 (trefoil factor 3)
- UBD (ubiquitin like modifier D)
- H19 (H19 imprinted maternally expressed transcript)

Score 0.1 to 0.3 (7):
- CP (ceruloplasmin)
- CPS1 (carbamoyl-phosphate synthase 1)
- CXCL1 (C-X-C motif chemokine ligand 1)
- CXCL2 (C-X-C motif chemokine ligand 2)
- MET (MET proto-oncogene, receptor tyrosine kinase)
- OTC (ornithine transcarbamylase)
- SLCO1B3 (solute carrier organic anion transporter family member 1B3)

UMLS: C0019188
